Cell type: Stem-like CD8+ T cell, Skin, Melanoma
Species: Mus musculus
Database: CellMarker 2.0
Papers: Helpless Priming Sends CD8+ T Cells on the Road to Exhaustion. Frontiers in immunology 2020 (PMID 33123174)
Tissue: Skin
Condition: Melanoma

Marker genes (1):
- Tcf7 (transcription factor 7, T cell specific): reported as TCF-1; experiment (PMID 33123174)
